Organism: Homo sapiens
Source: Enrichr library ARCHS4 Kinases Coexp
Set type: genes whose expression correlates most with the named gene across public RNA-seq samples
Resource: http://amp.pharm.mssm.edu/archs4

Genes (299):
A2ML1, ABCG2, ABHD17C, ACE2, ACOX1, ACSL5, ACTC1, ADAMTS5, ADGRG7, ADTRP, AGR2, AGR3, AHCYL2, ANXA2, AOC1, AP1M2, APOBEC1, AQP8, ARHGAP29, ARHGAP32, ARHGEF16, ARHGEF35, ARL14, ARL14EPL, ASAP2,
ATP10B, ATP2C2, ATP8B1, B3GALT5, BAIAP2L1, BICDL2, BTNL3, BTNL8, C12orf56, C17orf78, C19orf33, C1orf115, C1orf116, C1QTNF9B, C9orf152, CACYBP, CALML4, CANT1, CAPN13, CAPN5, CAPN8, CAPN9, CASP7, CAV1, CBLC,
CCDC68, CCL15-CCL14, CD46, CD9, CDC42EP5, CDC50B, CDH1, CDH17, CDHR2, CDHR5, CDS1, CDX1, CDX2, CEACAM1, CEACAM7, CES2, CGN, CHMP4C, CHP2, CHST7, CIB1, CKMT1A, CKMT1B, CLCA1, CLCA4,
CLDN23, CLDN3, CLDN4, CLDN7, CLDN8, CLRN3, CLUHP10, CMTM4, CPO, CPT1A, CRYBG2, CTNND1, CWH43, DHRS11, DHRS9, DNAJB4, DSC2, DSG2, EDN1, EFNA1, EHF, ELF3, ELMO3, ENPEP, ENTPD5,
ENTPD8, EPB41L4B, EPCAM, EPN3, EPS8L2, EPS8L3, ERCC6, ERN2, ESRP1, EVPL, EZR, F11R, FAAH, FABP1, FABP2, FABP6, FAM110C, FAM3D, FCGBP, FLNB, FOXA1, FUT3, FXYD3, GALNT12, GALNT3,
GALNT7, GBA3, GBP3, GCNT3, GGT6, GIPC2, GJB3, GMDS, GNA11, GNG12, GOLM1, GPA33, GPR160, GRHL2, GUCA2A, GUCY2C, HHLA2, HNF4G, HPGD, HSD11B2, HSPB3, HTATIP2, HTR4, IFT172, IHH,
IL22RA1, INAVA, INPP1, IRF6, ISX, ITLN1, KCNK1, KIAA1671, KLF5, KLK2, KLK3, KRT19, KRT20, KRT24, KRTCAP3, LAD1, LARP4P, LCN2, LGALS4, LIMA1, LLGL2, LMO7, LRRC19, LRRC31, LRRC66,
LYPD8, MAL2, MAOA, MEP1A, MEP1B, MISP, MOGAT2, MPL, MPZL2, MRAP2, MS4A12, MSLN, MST1R, MTMR11, MUC12, MUC13, MUC17, MUC2, MYH14, MYL12B, MYMK, MYO1A, MYO1D, MYO5B, NECTIN4,
NET1, NHERF4, NHSL3, NKX3-1, NR3C2, NXPE1, NXPE4, PAQR3, PHGR1, PIGR, PIGV, PKP3, PLCB3, PLEKHA7, PLEKHG6, PLS1, POF1B, PPL, PPP1R14D, PRAC1, PROKR1, PRR15, PRR15L, PRSS8, PTPRH,
PXT1, RAB25, RAPGEFL1, RAPSN, RBM47, REG4, REP15, RP11-488L18.6, RP11-546M4.1, RP11-697E2.6, RP5-1049N15.2, RPS2P41, S100A16, SACK1E, SCNN1A, SCNN1B, SDCBP2, SELENBP1, SGMS2, SH3D19, SH3RF1, SHROOM3, SI, SLC17A4, SLC1A1,
SLC26A2, SLC26A3, SLC35A3, SLC44A4, SLC51B, SLC5A1, SLC6A19, SLC9A2, SLC9A3, SOWAHB, SP7, SPDEF, SPINK4, SPINT1, ST14, ST6GALNAC1, STARD13, STEAP1, TES, TFF3, TINAGL1, TJP3, TM4SF20, TM9SF3, TMC4,
TMEM125, TMEM184A, TMEM238L, TMEM45B, TMEM54, TMIGD1, TMPRSS2, TNK1, TPD52, TRIM15, TRIM31, TSPAN1, TSPAN8, UGT1A10, UGT2B17, UPK1B, URAD, USH1C, VDR, VIL1, VILL, VSIG2, ZDHHC3, ZG16

Gene list: STYK1 human kinase ARCHS4 coexpression
